Fructilactobacillus sanfranciscensis: curated Gene Ontology annotations
Source: UniProt-GOA
Evidence codes: EXP inferred from experiment

levansucrase activity (molecular function, GO:0050053)
- levS (Levansucrase): enables, EXP PMID:15735966
